MP_ABNORMAL_CIRCULATING_INTERLEUKIN_1_LEVEL
Mus musculus, MSigDB 2026.2.Mm, Mammalian Phenotype Ontology

anomaly in the amount in the blood of a soluble factor produced by monocytes, macrophages and other cells, which activates T-lymphocytes and potentiates their response to mitogens or antigens

Exact source: MP:0008589

Members (75):
- Mmp25 (matrix metallopeptidase 25)
- Casp4 (caspase 4, apoptosis-related cysteine peptidase)
- Gbp5 (guanylate binding protein 5)
- Ctse (cathepsin E)
- Tlr2 (toll-like receptor 2)
- Socs2 (suppressor of cytokine signaling 2)
- Yod1 (YOD1 deubiquitinase)
- Stx11 (syntaxin 11)
- Ccdc92 (coiled-coil domain containing 92)
- Tnf (tumor necrosis factor)
- Il10ra (interleukin 10 receptor, alpha)
- Atg16l1 (autophagy related 16 like 1)
- Zdhhc12 (zinc finger, DHHC domain containing 12)
- Ncoa3 (nuclear receptor coactivator 3)
- Lacc1 (laccase domain containing 1)
- Cfhr1 (complement factor H-related 1)
- Brd2 (bromodomain containing 2)
- Nfkbib (nuclear factor of kappa light polypeptide gene enhancer in B cells inhibitor, beta)
- Apex1 (apurinic/apyrimidinic endonuclease 1)
- Adamdec1 (ADAM-like, decysin 1)
- Il1a (interleukin 1 alpha)
- Jmjd8 (jumonji domain containing 8)
- Il10 (interleukin 10)
- Slc6a14 (solute carrier family 6 (neurotransmitter transporter), member 14)
- Dusp11 (dual specificity phosphatase 11 (RNA/RNP complex 1-interacting))
- Il1rn (interleukin 1 receptor antagonist)
- Il22 (interleukin 22)
- Adar (adenosine deaminase, RNA-specific)
- Parp1 (poly (ADP-ribose) polymerase family, member 1)
- Ldlr (low density lipoprotein receptor)
- Thbd (thrombomodulin)
- Ifi204 (interferon activated gene 204)
- Nfkbia (nuclear factor of kappa light polypeptide gene enhancer in B cells inhibitor, alpha)
- Mir146 (microRNA 146)
- Nfe2l2 (nuclear factor, erythroid derived 2, like 2)
- Rab27a (RAB27A, member RAS oncogene family)
- Pilrb1 (paired immunoglobin-like type 2 receptor beta 1)
- Il6ra (interleukin 6 receptor, alpha)
- Prf1 (perforin 1 (pore forming protein))
- Prkce (protein kinase C, epsilon)
- Pycard (PYD and CARD domain containing)
- Slc15a4 (solute carrier family 15, member 4)
- F3 (coagulation factor III, tissue factor)
- C3ar1 (complement component 3a receptor 1)
- Lif (leukemia inhibitory factor)
- Brcc3 (BRCA1/BRCA2-containing complex, subunit 3)
- Nlrp3 (NLR family, pyrin domain containing 3)
- Trim31 (tripartite motif-containing 31)
- Colgalt2 (collagen beta(1-O)galactosyltransferase 2)
- Itln1 (intelectin 1 (galactofuranose binding))
- Atp7b (ATPase, copper transporting, beta polypeptide)
- Ptpn6 (protein tyrosine phosphatase, non-receptor type 6)
- Mefv (Mediterranean fever)
- Vsig4 (V-set and immunoglobulin domain containing 4)
- Sectm1a (secreted and transmembrane 1A)
- Gt(ROSA)26Sor (gene trap ROSA 26, Philippe Soriano)
- Tbk1 (TANK-binding kinase 1)
- Abraxas2 (BRISC complex subunit)
- Psmb10 (proteasome (prosome, macropain) subunit, beta type 10)
- Rdur (RIG-I dependent antiviral response regulator RNA)
- Ifit2 (interferon-induced protein with tetratricopeptide repeats 2)
- Mtfmt (mitochondrial methionyl-tRNA formyltransferase)
- Ifngr1 (interferon gamma receptor 1)
- Il27ra (interleukin 27 receptor, alpha)
- Tnfrsf1a (tumor necrosis factor receptor superfamily, member 1a)
- Smg1 (SMG1 nonsense mediated mRNA decay associated PI3K related kinase)
- Il1r1 (interleukin 1 receptor, type I)
- Tnfaip8l2 (tumor necrosis factor, alpha-induced protein 8-like 2)
- Irak4 (interleukin-1 receptor-associated kinase 4)
- Peli2 (pellino 2)
- Il1r2 (interleukin 1 receptor, type II)
- Hectd3 (HECT domain E3 ubiquitin protein ligase 3)
- Mep1a (meprin 1 alpha)
- Pcsk1 (proprotein convertase subtilisin/kexin type 1)
- Il1b (interleukin 1 beta)
